Brucella melitensis bv. 1 str. 16M: curated Gene Ontology annotations
Source: UniProt-GOA
Evidence codes: EXP inferred from experiment; IDA direct assay; IMP mutant phenotype; IPI physical interaction; ISS sequence or structural similarity

cell outer membrane (cellular component, GO:0009279)
- omp2a (Porin Omp2a): located in, ISS
- virB9 (Type IV secretion system protein VirB9): located in, ISS
- virB10 (Type IV secretion system protein VirB10): located in, ISS
- virB7 (Type IV secretion system outer membrane lipoprotein VirB7): located in, ISS

cytoplasm (cellular component, GO:0005737)
- eryH (L-erythrulose-1-phosphate isomerase): located in, ISS

extracellular region (cellular component, GO:0005576)
- virB2 (Type IV secretion system pilin protein VirB2): located in, ISS

host cell cytosol (cellular component, GO:0044164)
- BMEI0736 (Ferripyochelin binding protein): part of, IDA PMID:21501366

host cell plasma membrane (cellular component, GO:0020002)
- tcpB (Probable 2' cyclic ADP-D-ribose synthase TcpB): located in, EXP PMID:19196716

outer membrane-bounded periplasmic space (cellular component, GO:0030288)
- htrA (Probable periplasmic serine endoprotease DegP-like): located in, ISS

periplasmic space (cellular component, GO:0042597)
- znuA (High-affinity zinc uptake system protein ZnuA): located in, ISS
- virB5 (Type IV secretion system protein VirB5): located in, ISS
- thiB (Thiamine-binding periplasmic protein): located in, ISS
- ugpB (sn-glycerol-3-phosphate-binding periplasmic protein UgpB): located in, ISS
- virB1 (Type IV secretion system protein VirB1): located in, ISS

pilus (cellular component, GO:0009289)
- virB2: located in, ISS
- virB5: located in, ISS

plasma membrane (cellular component, GO:0005886)
- virB4 (Type IV secretion system ATPase VirB4): located in, ISS
- virB2: located in, ISS
- yajC (Sec translocon accessory complex subunit YajC): located in, ISS
- ugpA (sn-glycerol-3-phosphate transport system permease protein UgpA): located in, ISS
- thiP (Thiamine transport system permease protein ThiP): located in, ISS
- cdsA (Phosphatidate cytidylyltransferase): located in, ISS
- virB11 (Type IV secretion system ATPase VirB11): located in, ISS
- ugpE (sn-glycerol-3-phosphate transport system permease protein UgpE): located in, ISS
- virB10: located in, ISS
- virB3 (Type IV secretion system protein VirB3): located in, ISS
- virB6 (Type IV secretion system protein VirB6): located in, ISS
- virB8 (Type IV secretion system protein VirB8): located in, ISS
- pcs (Phosphatidylcholine synthase): located in, ISS

glycerol metabolic process (biological process, GO:0006071)
- glpK (Glycerol kinase): involved in, ISS

phospholipid biosynthetic process (biological process, GO:0008654)
- pcs: involved in, IDA PMID:14663079

symbiont-mediated perturbation of host microtubule cytoskeleton (biological process, GO:0141028)
- tcpB: involved in, IMP (has input UniProtKB:P58753) PMID:24275656; involved in, EXP PMID:21692747

4-hydroxyproline epimerase activity (molecular function, GO:0047580)
- BMEI1586 (Protein BMEI1586): enables, EXP PMID:24980702

ATP hydrolysis activity (molecular function, GO:0016887)
- virB4: enables, ISS
- virB11: enables, ISS

arginase activity (molecular function, GO:0004053)
- arcB (Arginase): enables, ISS

glycerol kinase activity (molecular function, GO:0004370)
- glpK: enables, ISS

identical protein binding (molecular function, GO:0042802)
- tcpB: enables, IPI with UniProtKB:Q8YF53 PMID:24275656

ornithine cyclodeaminase activity (molecular function, GO:0008473)
- ocd (Ornithine cyclodeaminase): enables, ISS

phosphatidate cytidylyltransferase activity (molecular function, GO:0004605)
- cdsA: enables, ISS

phosphatidylcholine synthase activity (molecular function, GO:0050520)
- pcs: enables, IDA PMID:14663079

protein binding (molecular function, GO:0005515)
- BMEI1694 (Uncharacterized protein): enables, IPI with UniProtKB:Q99836 PMID:22155231; enables, IPI with UniProtKB:P58753 PMID:22155231
- tcpB: enables, IPI with UniProtKB:P58753 PMID:24275656; enables, IPI with UniProtKB:Q8YF53 PMID:24275656

protein homodimerization activity (molecular function, GO:0042803)
- hemF (Oxygen-dependent coproporphyrinogen-III oxidase): enables, ISS

serine-type endopeptidase activity (molecular function, GO:0004252)
- htrA: enables, ISS
